hyperparathyroidism
Xenopus laevis, Alliance of Genome Resources disease annotations

A parathyroid gland disease characterized by an overactivity of the parathyroid glands, leading to an excess of parathyroid hormone in the body.

Identifier: DOID:13543
Parent terms: is a parathyroid gland disease
Child terms with annotated genes: primary hyperparathyroidism (4); secondary hyperparathyroidism (7)
Evidence codes: IEA electronic annotation

Associated genes (9):
- casr.S (calcium-sensing receptor S homeolog): implicated via orthology, IEA based on CASR (Hsa)
- cdc73.L (cell division cycle 73 L homeolog): implicated via orthology, IEA based on CDC73 (Hsa)
- cdc73.S (cell division cycle 73 S homeolog): implicated via orthology, IEA based on CDC73 (Hsa)
- gcm2.L (glial cells missing homolog 2 L homeolog): implicated via orthology, IEA based on GCM2 (Hsa)
- gcm2.S (glial cells missing homolog 2 S homeolog): implicated via orthology, IEA based on GCM2 (Hsa)
- men1.L (menin 1 L homeolog): implicated via orthology, IEA based on MEN1 (Hsa)
- myc.L (MYC proto-oncogene, bHLH transcription factor L homeolog): marker via orthology, IEA based on MYC (Hsa)
- myc.S (MYC proto-oncogene, bHLH transcription factor S homeolog): marker via orthology, IEA based on MYC (Hsa)
- trpv6.L (transient receptor potential cation channel, subfamily V, member 6 L homeolog): implicated via orthology, IEA based on TRPV6 (Hsa)

Further genes annotated to more specific terms (10):
eng.L, ccnd1.S, eng.S, tnfrsf11b.S, tnfrsf11b.L, vdr.S, ccnd1.L, ptgs2.L, vdr.L, ptgs2.S
